# GO0050850 positive regulation of calcium mediated signaling

Organism: Homo sapiens
Source: miEAA, miRWalk GO mature

microRNAs (18):
- hsa-miR-93-3p
- hsa-miR-484
- hsa-miR-26b-5p
- hsa-miR-34c-5p
- hsa-miR-98-5p
- hsa-miR-33a-5p
- hsa-miR-615-3p
- hsa-miR-155-5p
- hsa-miR-3200-3p
- hsa-miR-34a-5p
- hsa-miR-99b-3p
- hsa-miR-335-5p
- hsa-miR-34b-3p
- hsa-miR-331-3p
- hsa-miR-195-5p
- hsa-miR-1-3p
- hsa-miR-148b-3p
- hsa-miR-877-3p
